Organism: Saccharomyces cerevisiae S288C
Source: Alliance of Genome Resources disease annotations
Evidence codes: IEA electronic annotation

Associated genes (1):
- DNF3 (aminophospholipid-translocating P4-type ATPase DNF3): implicated via orthology, IEA based on ATP11A (Hsa)

Disease: autosomal dominant nonsyndromic deafness 84
An autosomal dominant nonsyndromic deafness characterized by bilateral, progressive sensorineural hearing loss with variable onset and audiogram shape that has material basis in heterozygous mutation in the ATP11A gene on chromosome 13q34.
Identifier: DOID:0070604
Synonyms: autosomal dominant deafness 84; DFNA84; HEARING LOSS, AUTOSOMAL DOMINANT 84
Parent terms: is a autosomal dominant nonsyndromic deafness
